Organism: Homo sapiens
Source: Harmonizome dataset DISEASES Text-mining Gene-Disease Association Evidence Scores
Set type: disease
Association: gene-disease associations from automated text-mining of biomedical literature
Measurement: association by text-mining

Genes (16):
CASD1, UVRAG, PTPRE, MSH2, UPK3A, ZNF135, SYP, NKX2-1, NRAS, KRAS, KRT20, HRAS, CHGA, KRT7, MLH1, NCAM1

Set: ascending colon cancer
